Endothelial cells, Gut
Homo sapiens, singleCellBase

Papers: Single-Cell Genomic Characterization Reveals the Cellular Reprogramming of the Gastric Tumor Microenvironment
Tissue: Gut

Markers, PMID 32060101 (5):
- PECAM1 (platelet and endothelial cell adhesion molecule 1)
- SELE (selectin E)
- VWF (von Willebrand factor)
- ENG (endoglin)
- SELP (selectin P)

Markers, PMID 32060101 (4):
PECAM, ENG, SELE, VWF
